Organism: Homo sapiens
Source: Alliance of Genome Resources disease annotations
Evidence codes: IAGP association of genotype and phenotype

Associated genes (1):
- PRKACG (protein kinase cAMP-activated catalytic subunit gamma): implicated, IAGP

Disease: platelet-type bleeding disorder 19
A blood platelet disease characterized by autosomal recessive inheritance of epistaxis, spontaneous hematomas, severe thrombocytopenia, menorrhagia, ovarian cyst ruptures, and abnormal megakaryocytic clusters that has material basis in homozygous mutation in the PRKACG gene on chromosome 9q21.
Identifier: DOID:0111048
Synonyms: BDPLT19; severe autosomal recessive macrothrombocytopenia
Parent terms: is a autosomal recessive disease; is a blood platelet disease; is a Inherited Blood Coagulation Disease; is a Hemorrhage
